Organism: Mus musculus
Source: MSigDB 2026.2.Mm, Mammalian Phenotype Ontology

Members (79):
Aicda, Aplf, Arid3a, Atm, Bach2, Batf, Bcl3, Ccr7, Cd28, Cd37, Cd3e, Cd40lg, Cd79a, Clptm1l, Clta, Cr2, Cyld, Cyren, Dbr1, Dock2, Ercc1, Ercc6l2, Esr1, Exo1, Fam72a,
Fli1, H2ax, Hoxc4, Icos, Icosl, Ifngr2, Igha, Ighg1, Ighm, Il2, Il21, Il2rg, Irf4, Lta, Ltb, Lyn, Map3k14, Mdc1, Mir155, Mre11a, Msh2, Nfil3, Nfkb1, Nfkb2, Nfkbid,
Nhej1, Niban3, Pik3cd, Pms2, Prkdc, Ptgs2, Rag1, Rif1, Rnf168, Rnf8, Rragc, Ruvbl2, Sesn1, Shld1, Smad7, Sppl2a, Stat6, Swap70, Tnf, Tnfrsf13b, Tnfsf13, Trp53bp1, Ung, Vav2, Xrcc5,
Zap70, Zc3h12a, Zeb1, Zfp574

Gene list: MP_ABNORMAL_CLASS_SWITCH_RECOMBINATION
anomaly in the rearrangement of the heavy chain genes of differentiating B cells such that the initially encoded heavy chain IgM molecule is altered to one encoding IgG, IgA or IgE; normally, this allows the body to produce antibodies with different effector functions
Exact source: MP:0004816
